# extrinsic cardiomyopathy

Organism: Xenopus laevis
Source: Alliance of Genome Resources disease annotations
Evidence codes: IEA electronic annotation

A cardiomyopathy that is characterized by the pathology occurring outside of the myocardium.

Associated genes (2):
- ccn1.S (cellular communication network factor 1 S homeolog): marker via orthology, IEA based on CCN1 (Hsa)
- ccn1.L (cellular communication network factor 1 L homeolog): marker via orthology, IEA based on CCN1 (Hsa)

Further genes annotated to more specific terms (21):
- adam17.L (ADAM metallopeptidase domain 17 L homeolog)
- adam17.S (ADAM metallopeptidase domain 17 S homeolog)
- casp3.2.L (caspase 3, gene 2 L homeolog)
- casp3.2.S (caspase 3, gene 2 S homeolog)
- casp3.L (caspase 3, gene 1 L homeolog)
- cd40.L (CD40 molecule, TNF receptor superfamily member 5 L homeolog)
- cd40.S (CD40 molecule, TNF receptor superfamily member 5 S homeolog)
- egfr.L (epidermal growth factor receptor L homeolog)
- egfr.S (epidermal growth factor receptor S homeolog)
- gja1.L (gap junction protein alpha 1 L homeolog)
- gja1.S (gap junction protein alpha 1 S homeolog)
- gsn.L (gelsolin L homeolog)
- gsn.S (gelsolin S homeolog)
- hamp.L (hepcidin 1 L homeolog)
- hamp.S (hepcidin 1 S homeolog)
- itgb2.L (integrin subunit beta 2 L homeolog)
- myh6.L (myosin, heavy chain 6, cardiac muscle, alpha L homeolog)
- myh6.S (myosin, heavy chain 6, cardiac muscle, alpha S homeolog)
- txn.L (thioredoxin L homeolog)
- vcam1.L (vascular cell adhesion molecule 1 L homeolog)
- vcam1.S (vascular cell adhesion molecule 1 S homeolog)

Identifier: DOID:3978
Parent terms: is a cardiomyopathy
Child terms with annotated genes: myocarditis (21)
